Organism: Rattus norvegicus
Source: Gene Ontology annotations
Aspect: biological process
Evidence codes: IEA electronic annotation; ISO sequence orthology

Genes annotated directly (3):
- Nkx2-5 (NK2 homeobox 5): acts upstream of or within, ISO
- Pitx2 (paired-like homeodomain 2): acts upstream of or within, ISO
- Sema3c (semaphorin 3C): involved in, IEA; ISO

GO term: pulmonary myocardium development
The progression of the pulmonary myocardium over time, from its initial formation to the mature structure. The pulmonary myocardium is the myocardial tissue present in the pulmonary vein.
Identifier: GO:0003350
Parent terms: is a striated muscle tissue development; part of venous blood vessel development
